GO term: regulation of microtubule nucleation
Species: Arabidopsis thaliana
Database: Gene Ontology annotations
Description: Any process that modulates the rate, frequency or extent of microtubule nucleation. Microtubule nucleation is the 'de novo' formation of a microtubule, in which tubulin heterodimers form metastable oligomeric aggregates, some of which go on to support formation of a complete microtubule. Microtubule nucleation usually occurs from a specific site within a cell.
Identifier: GO:0010968
Parent terms: is a regulation of microtubule polymerization
Regulates: regulates microtubule nucleation
Child terms with annotated genes: positive regulation of microtubule nucleation (2)
Aspect: biological process
Evidence codes: IEA electronic annotation

Genes annotated directly (1):
- NEDD1 (Transducin/WD40 repeat-like superfamily protein): involved in, IEA

Further genes annotated to more specific terms (2):
SPC98, AT5G17410
